Organism: Homo sapiens
Source: ChEA3 tissue library, innate immunity
Content: genes co-expressed with the factor in samples of this tissue

Co-expressed genes (300):
DPYSL5, SBK1, ADGRB2, LRRC4B, CACNG4, CRMP1, SALL2, JPH4, RAB6B, GRIK5, SLC22A17, CNTFR, CORO2B, CACNG7, APLP1, EFNB3, B4GALNT4, POU3F3, PALM, SOX2, MAPT, ZNF423, TMEM59L, GNAO1, KCNQ2,
DAB2IP, MEX3A, PCDHGB6, NKAIN1, SV2A, DPYSL4, NRXN2, SEPTIN3, PDZD4, KIF3C, MAGED4, FEZ1, STMN3, ST8SIA2, NSG2, ATP1A3, B3GAT1, L1CAM, SYT13, DCLK2, SLAIN1, ZIC4, CLIP3, CTXN1, NDRG4,
NCAN, LMTK3, AGAP1, ATCAY, KIF1A, TUBB2B, SEMA5B, BRSK1, JAM2, RGS8, CPE, PODXL2, PAM, BOC, SYT11, ABCA3, CCDC184, NYAP1, MLLT11, NLGN2, APBA2, MAPK8IP1, GOLGA2P7, SMIM10L2A, CALB2,
B4GAT1, LMX1B, TSPAN11, ZIC1, SOBP, FGF11, DPYSL3, UBE2QL1, PRR36, FMN2, TFAP2B, CASTOR3P, SEMA6A, NAP1L3, RND2, ARHGEF25, KLHDC8A, MCF2L, AUTS2, GRIA1, DDR1, DPP10, APC2, FAM171A1, OLFM1,
MORN4, NLGN3, BRSK2, IGDCC4, FAM171A2, RGMA, DNER, TRIM67, MAGED4B, LYPD1, SEPTIN5, TUB, ISLR2, PSD2, MAP6, STMN2, CADM4, CSPG5, NFIX, DLG5, PTPRD, KIF5A, SNCAIP, PIP4K2B, IRX2,
GPM6A, RGMB, PNMA8A, CTNND2, KIF26B, SNAP91, CACHD1, PTPRF, ADCYAP1, NMNAT2, MEGF8, NRCAM, SEMA6D, TCAF1, ANK2, IGFBP2, SIX2, MN1, TMEM132C, RCOR2, SGCE, PCSK1N, PGAP4, CDH4, CNIH2,
IL17RD, MPP2, VAT1L, PJA1, RAB3A, MAPK10, KIAA1549L, SHC3, NOVA1, SLC17A6, DDAH1, RBFOX2, REEP1, NCAM2, SCN3B, VANGL2, MAST1, GPRASP2, DISP3, ZNF521, PKIA, CRB2, CD24, NREP, PTPRN2,
IRX1, ADCY5, TUBB2A, SDK1, DBN1, ELMOD1, NPAS3, DAB1, MAP9, SCHIP1, DOK4, NLGN4X, CPLX2, MARCHF4, NOVA2, STMN4, DZIP1, NUDT11, BSN, BCL9, ZNF532, PDZRN3, PLXNB3, NNAT, ADGRL1,
RP5-1187M17.10, INA, PCDHB2, NFASC, SHROOM2, ZNF536, ADGRG1, PIANP, MOXD1, POU3F2, KAZN, ADGRB3, TMEM108, PXDNL, USP22, GNG2, PAX3, ENO2, TAGLN3, KIAA1549, ATAT1, LRP4, ADGRL2, ARHGAP35, LLGL1,
MAGI1, CBLN1, PPP2R2B, EBF2, ARHGAP21, HTATSF1, EN1, CDH2, RFX4, KIAA0408, GNG3, SORBS1, TMEM35A, MTSS2, PNMA2, GDAP1L1, IFT140, CELSR2, SLC35F1, GOLGA2P10, KLC1, MEGF10, CNN3, NGRN, C14orf132,
SERTAD4, ABAT, GPC2, ROBO1, FNBP1L, FRRS1L, CDK5R1, DCHS1, TENM2, RP11-382A20.3, TRIM9, NDN, NEO1, ADCY1, CADM3, CLSTN1, STOX2, CTNNA2, GPM6B, OBSL1, SRGAP3, MYH10, LRRC55, TCEAL2, DLG3,
PCGF2, KIF5C, TMEM178A, SRCIN1, GPRASP1, ZIC2, TTYH1, SNAP25, ABI2, CBX1, PFN2, SCD5, LDB2, SOX1, TUBB3, NTM, ITGB4, TTC3, PROM1, POU4F1, CHL1, SGCB, BCHE, SLC10A4, GDPD2

Transcription factor: ZNF853 (zinc finger protein 853)
